Kinase: GRK1 (G protein-coupled receptor kinase 1)
Species: Homo sapiens
Database: PTMsigDB
Category: kinase substrate sites from in vitro kinase-to-phosphosite screens

Substrates and sites (24):
- TNPO1 (transportin 1): S331
- RRM1 (ribonucleotide reductase catalytic subunit M1): S780
- MAPK1IP1L (mitogen-activated protein kinase 1 interacting protein 1 like): S6
- TIMM44 (translocase of inner mitochondrial membrane 44): S193
- WDR26 (WD repeat domain 26): S123
- KPNA4 (karyopherin subunit alpha 4): S60
- NASP (nuclear autoantigenic sperm protein): S433
- RDX (radixin): S533
- NAA10 (N-alpha-acetyltransferase 10, NatA catalytic subunit): S201
- HNRNPH1 (heterogeneous nuclear ribonucleoprotein H1): S63
- EIF4EBP1 (eukaryotic translation initiation factor 4E binding protein 1): S112
- NAP1L4 (nucleosome assembly protein 1 like 4): S121; S125
- UBR4 (ubiquitin protein ligase E3 component n-recognin 4): S2886
- SF3B2 (splicing factor 3b subunit 2): S289
- CSE1L (chromosome segregation 1 like): S366
- ATP5F1A (ATP synthase F1 subunit alpha): S53
- NCAPD2 (non-SMC condensin I complex subunit D2): S1330
- SND1 (staphylococcal nuclease and tudor domain containing 1): S150
- GPS1 (G protein pathway suppressor 1): S464
- COLGALT1 (collagen beta(1-O)galactosyltransferase 1): S616
- SLK (STE20 like kinase): S518
- CYB5B (cytochrome b5 type B): S19
- EPRS1 (glutamyl-prolyl-tRNA synthetase 1): S747
- ABCF1 (ATP binding cassette subfamily F member 1): S595
